Organism: Homo sapiens
Source: Harmonizome dataset GeneRIF Biological Term Annotations
Set type: biological term
Association: gene-biological term associations from literature-supported statements describing functions of genes
Measurement: association by literature curation

Genes (37):
ADORA2A-AS1, ATXN8OS, AUTS2, CEACAM3, CERT1, CHRFAM7A, CIDEA, CLLU1, CNTNAP2, CPAP, ESR2, FADS2, FCRL3, FLT1, FOXL2, FOXO1, HRAS, LRP6, MECP2, MIR483, MT-ATP6, NANOGP8, NAPSA, NAPSB, NEWENTRY,
NLRP10, NOS2, PRODH, SIGLEC11, SIGLEC12, SIGLEC6, SLC8A1, SNCA, SRGAP2, SRPX2, TERT, TRIM28

Gene set: humanspecific
